# PMC9400428-7272371.f2.docx-1-MYSM1 MYSM1

Organism: Homo sapiens
Source: Enrichr library Rummagene transcription factors
Set type: gene sets mined from supplementary tables of open-access papers
Resource: https://rummagene.com/

Genes (60):
- ACP5 (acid phosphatase 5, tartrate resistant)
- ADNP (activity dependent neuroprotector homeobox)
- ARSB (arylsulfatase B)
- ASAH1 (N-acylsphingosine amidohydrolase 1)
- ATM (ATM serine/threonine kinase)
- CD79A (CD79a molecule)
- CD81 (CD81 molecule)
- CFAP298 (cilia and flagella associated protein 298)
- CFI (complement factor I)
- COG4 (component of oligomeric golgi complex 4)
- DRC2 (dynein regulatory complex subunit 2)
- NBN (nibrin)
- NCF1 (neutrophil cytosolic factor 1)
- NCF1B (neutrophil cytosolic factor 1B (pseudogene))
- NCF1C (neutrophil cytosolic factor 1C (pseudogene))
- NCF2 (neutrophil cytosolic factor 2)
- NDUFC2 (NADH:ubiquinone oxidoreductase subunit C2)
- NDUFC2-KCTD14 (NDUFC2-KCTD14 readthrough)
- NFKB2 (nuclear factor kappa B subunit 2)
- ODAD1 (outer dynein arm docking complex subunit 1)
- ORC6 (origin recognition complex subunit 6)
- P4HTM (prolyl 4-hydroxylase, transmembrane)
- PEPD (peptidase D)
- PGM3 (phosphoglucomutase 3)
- PKHD1 (PKHD1 ciliary IPT domain containing fibrocystin/polyductin)
- PKP1 (plakophilin 1)
- PLOD1 (procollagen-lysine,2-oxoglutarate 5-dioxygenase 1)
- PNP (purine nucleoside phosphorylase)
- POLA1 (DNA polymerase alpha 1, catalytic subunit)
- PRKCD (protein kinase C delta)
- PRKDC (protein kinase, DNA-activated, catalytic subunit)
- PURA (purine rich element binding protein A)
- RAC1 (Rac family small GTPase 1)
- RAC2 (Rac family small GTPase 2)
- RAG1 (recombination activating 1)
- RAG2 (recombination activating 2)
- RASGRP1 (RAS guanyl releasing protein 1)
- RFX5 (regulatory factor X5)
- RFXANK (regulatory factor X associated ankyrin containing protein)
- RFXAP (regulatory factor X associated protein)
- RNF168 (ring finger protein 168)
- SCNN1A (sodium channel epithelial 1 subunit alpha)
- SCNN1B (sodium channel epithelial 1 subunit beta)
- SCNN1G (sodium channel epithelial 1 subunit gamma)
- SETBP1 (SET binding protein 1)
- SLC35C1 (solute carrier family 35 member C1)
- SMARCD2 (SWI/SNF related BAF chromatin remodeling complex subunit D2)
- SREBF1 (sterol regulatory element binding transcription factor 1)
- TBCD (tubulin folding cofactor D)
- TGFB1 (transforming growth factor beta 1)
- TK2 (thymidine kinase 2)
- TNFRSF11A (TNF receptor superfamily member 11a)
- TNFRSF13B (TNF receptor superfamily member 13B)
- TNFRSF13C (TNF receptor superfamily member 13C)
- UNG (uracil DNA glycosylase)
- USB1 (U6 snRNA biogenesis phosphodiesterase 1)
- USP9X (ubiquitin specific peptidase 9 X-linked)
- VPS33A (VPS33A core subunit of CORVET and HOPS complexes)
- WAS (WASP actin nucleation promoting factor)
- WDR19 (WD repeat domain 19)

Study: PMC9400428
